# mantle zone of r5BL

Organism: Mus musculus (genes given as human orthologs)
Source: Harmonizome dataset Allen Brain Atlas Adult Mouse Brain Tissue Gene Expression Profiles
Set type: tissue
Association: gene-tissue associations by differential expression of gene across tissues
Measurement: gene expression by in situ hybridization

High expression (462):
ZNF18, SPSB2, TGFB1I1, ZNF605, SAMD11, PTCD2, ANO4, HOXD9, TAS2R60, MLANA, C3orf38, SURF6, FAM228B, PRAP1, EI24, ERCC5, BCL6B, ADAMDEC1, CFAP107, ARRDC5, IARS2, SPMIP9, HMOX1, SEZ6L2, NUDT7,
TONSL, KIF12, RND3, OPA3, GTF3C5, GSDME, LAMTOR4, CDV3, SAMD3, TXNDC9, PIGQ, TTN, IL22RA1, ARAP3, TTC9C, EFCAB11, THUMPD1, SMG8, MFSD6L, EDN3, RPA2, FLT4, TMIGD1, YTHDF2, PRRG4,
CC2D1B, TICRR, ALKBH4, BSG, IL36A, KLHL15, PLD1, NAPSA, ADGRG2, SYT15, TMEM143, CD302, OCM, ITPKC, ADAMTSL5, PGR, COQ7, TM7SF2, C1QL4, SMURF1, NHLH1, GSTM1, LPP, MTO1, CD48,
SIGMAR1, INSC, NUBP1, STEAP4, HES6, GTF3C6, ASPG, PROSER1, ZFP3, SPACA7, SPACA3, ZNHIT1, SLC45A3, SLC35A3, SARM1, RELB, UFC1, TMEM38B, SPDL1, UNKL, KCNK9, ENTPD6, MOSPD1, PLG, TRMT5,
WDR11, SLC38A4, EID3, FAM89B, MRPL12, IMPG1, PLET1, RFK, ALLC, CHD9, AXIN1, DBX1, STAT1, QKI, CNOT6, PRMT3, PDCD11, SAP30L, TARS2, NSUN3, EYA3, SBNO2, BCAS3, HOXB9, EMILIN2,
OR1I1, TPD52L3, FKBP11, TMPRSS12, PAFAH1B1, SIAH3, RWDD4, IRAK3, PIGZ, KCTD15, RARS1, BPIFB1, TEX36, CCDC116, FST, TATDN1, TYW1, KCNA10, ZZZ3, ASB13, EFNA4, SLC25A12, PCYT1B, ADAMTSL4, CYP7A1,
CDCP2, LSM4, SLC9A8, NOL12, UBE2V1, DHRS3, TREX1, SPR, SLC18A3, STMN3, EXOSC3, MRGPRF, FSIP2, OR8D4, ZC3HC1, TOPBP1, CHCHD2, SMIM12, KIN, STYXL1, SLC27A3, FBXL15, TBX15, MVK, NAT1,
DDIT4L, PLXNA3, CIMIP2B, SEC11C, ATPSCKMT, C8orf33, SNX8, WDR35, ZNF296, LETMD1, ZNF503, LGALS1, SLC28A2, TNNI3K, PPIH, DNAAF11, DNAJB14, LRSAM1, SLAIN1, SOX21, EDF1, COL14A1, MCAM, C16orf86, HIGD1C,
ZCWPW2, PDE6B, ABCC2, NMUR1, FOXD2, TRDN, RANBP1, DFFA, RAB13, CALHM4, ATOX1, PPL, METAP1, GSDMD, ATG7, KGD4, DUS1L, ZDHHC19, GSTM3, SLC5A2, CNIH1, KRCC1, PPP1R14A, NDUFB4, TMEM125,
BAX, SCPEP1, TAOK3, ACTR1A, APOBEC2, STK32A, TMEM252, NSUN2, INHBB, GLRA4, B3GALT4, NDUFAF7, BLMH, ICAM4, CALCB, MTRES1, SNRPB2, CYSLTR2, STK24, S100B, CDKN2D, ZCWPW1, TSC22D4, NRAP, GLUL,
BAZ2A, METTL21C, LCP1, EIF4E2, UBR1, IGF2BP3, ACADM, E4F1, LGSN, TTF2, SLC25A3, TRAK1, UGGT1, MRPS35, HAO1, OAS1, ASTE1, FSHB, MTRFR, EEA1, DBP, RAB3IL1, CMTM3, RAB30, NDUFAB1,
SERINC3, KAT5, ATP8B1, KLHL24, PMP22, ARID3A, SLC7A5, NHERF2, VARS1, BORA, WDR18, PRR18, ANGPT4, NDUFS6, INTS2, PEX14, ENDOD1, PFKFB2, GGT6, S100A16, BBLN, ENTPD7, CMAS, CARHSP1, HMG20B,
PRSS22, TTBK1, LSM3, TLCD2, USP44, SLC6A9, DCUN1D1, KASH5, ABHD11, MECOM, ITGA3, SMG9, ARHGAP24, PLAC8L1, HSD3B2, DIPK1A, FBXO31, HABP4, CHRNA1, LUC7L, SPRTN, ITGB4, NUDT4, ATP5PO, DNAJC24,
PGLYRP2, BTBD1, PLLP, PYROXD1, PYCR3, SLAMF7, TIRAP, NDUFB10, RNF13, MRPL51, ARID4A, CCDC51, MZT2A, MRPS21, GJA3, RAB7B, PRSS37, OR11H6, ERICH1, TAF4, LYNX1, JUN, MT-ND3, IL17RC, FBXO2,
SPATA16, LBH, NGDN, GPHB5, BEX3, TAPBP, CASP14, ASPDH, CTXN2, WNT10B, PACS2, CAPN2, TEPSIN, MID1, GTF2B, UBLCP1, NTF4, RARA, EID2, UPB1, ECHS1, ATP5PF, LAMP5, WDR5B, NAB2,
ZZEF1, CSRNP1, PRRX2, FASTKD1, MRPS18B, RAP2C, ENOX2, SLC1A7, SLBP, STK11IP, CELA1, SART3, GLE1, THRSP, ARMCX6, HCK, AKAP10, DCP2, CCDC22, TARS1, HSPB2, CTSB, GSTA3, DNAH8, PWWP3B,
CA2, CRBN, TRIP4, ASB9, CPAP, TUBB4A, CR2, MNAT1, NOC3L, ZBTB18, B3GNT7, RGS19, APC2, ERAL1, LRRC27, PACRG, PRKCI, SIAE, TNNI2, SHCBP1, PLAAT3, FBXO32, PLEKHG3, TRIM39, CXCL16,
SLC30A9, USP33, MRPL39, GPT, PRELID3B, USP39, CISD2, MYC, PNPO, UBD, ZFAND2A, CDC34, GABARAP, RPL12, RTN2, TUBA3E, C19orf53, APLP1, DDI2, COPE, C14orf119, PIK3C2B, EHHADH, WNT8B, DNAJC1,
ACBD3, NDUFS3, HLA-A, AGAP1, GCNT1, TMEM234, ADGRG7, ECSIT, OLFML2B, ENTPD3, FANCD2OS, DCTN3

Low expression (423):
RAPGEF6, GPR20, SEPTIN12, ALAS2, OR4D6, ZFP41, ARHGEF39, ZNF616, ERO1B, SLC52A2, PRSS33, APH1B, CYTIP, CRX, C8orf76, ALG3, GCM2, HYAL4, THEMIS, SLC25A38, GLDC, IL5RA, SCN3A, QRFPR, NPAS2,
NDST1, CNEP1R1, SAFB, TVP23B, AXIN2, MTARC2, THBS4, PCDHGA5, GTF2A1, ADAM18, CTDSP1, BRD9, CATSPERG, ARID5A, ALOX12B, HPDL, OIP5, EDN1, GAL3ST3, TNFRSF18, KLHL41, BRD2, GATA5, PATE2, TMEM52,
ARGLU1, SNX15, AQP2, SEC61A1, TXNL4B, DLC1, ZBTB37, TNFAIP3, MYO3A, PCDHGA7, SYCP1, SLC9A2, SERGEF, FBXL14, PCDHGA4, SYT1, ITGAL, TOM1L1, ZNF865, COQ4, ATF5, PDGFC, C16orf96, GIPR, SMAD2,
IRF5, FGF5, DCLRE1A, OR8I2, CIMIP5, EFCAB9, SLC22A16, GRTP1, CTH, OSR2, COMMD2, LPCAT3, OPN1SW, DBX2, SLC60A1, TRIM38, ETV5, ZMYM4, CHST11, SCP2D1, QPCTL, ZNF697, PRRG3, STOX2, PCMTD2,
PCDHGA10, ZIC1, PPT1, RS1, SMARCC2, KMT2C, DDX5, RIPOR2, CYBA, CPSF7, QSOX2, ALOX12, HIVEP2, CNPY1, CLK4, FRMPD2, SIX5, PTPN2, NWD1, SPIN4, MPP7, PPP1R3B, MPPED2, CYYR1, LAS1L,
FKBP10, OR13A1, ZER1, C3orf18, TAF6, PDE5A, ZC3H6, SNX33, MMD, TCP11L2, GJA5, TMOD4, IL17RE, FXYD5, SOCS2, TMEM91, RIC1, PRR15L, LYPLAL1, E2F5, HECTD4, TRAM1L1, CCK, R3HDM4, STRC,
GANAB, BMP2, DMRTB1, UGT2A1, POLR2D, SLMAP, SIPA1L1, INS, RNF215, ZNF551, MPDZ, KCTD12, RPS27L, ZFP36L1, RYBP, SDC3, DDOST, SMPD3, RASAL2, MAP7D3, RAI14, H2AZ2, ZNF729, CHCHD4, AJAP1,
UNC5C, MOV10, GRB7, PDX1, PCDHGA8, CYP3A7, PKDREJ, NIPAL2, CPXM2, TES, KCNF1, PLA2G1B, SLC22A6, CTSG, SAP30BP, TMEM217, TUB, RINT1, METTL13, PAQR3, RGS12, FAM229B, LRRN2, TNRC6C, GPR35,
HIF3A, PBX2, ST14, LOC102288414, TNRC6B, PLA2G4F, EXT2, SERP2, DHTKD1, SAXO2, SPNS3, MMP24, CTDSP2, MORF4L2, PRKG1, PCDHGB2, EXOC3L4, CHP2, LAMP3, MCUR1, AMN1, CALCRL, AQP3, NXPH3, CRMP1,
GTPBP1, RELN, ZNF846, KDM2A, ITGB2, CTNND2, NCKAP1L, ZNF43, REV3L, SPHK2, NADK, IFITM3, KIF4A, EOMES, EFNB1, TNC, KLF5, PTPRA, TNS3, PISD, ANKEF1, MRO, SSTR1, CCDC59, DPY19L3,
XRN2, SGIP1, MMRN1, REC114, TTYH1, NPFF, PABPC4L, SRSF1, AP5B1, CNOT3, UNK, APOLD1, RNF114, PDXP, SDCCAG8, ATP13A1, CAMK1, URM1, STEEP1, HPS1, ZC3H4, ASCC1, DKC1, CFP, ABCC9,
SASH3, SPATA24, DSC3, TRIM40, JADE2, ITGA11, UBA2, OPCML, CYP21A2, EGFR, BAHCC1, SRSF6, MAP2K1, SMC3, SAP130, DRD1, SDC2, PMCH, MARVELD1, C6orf15, DNTT, TOB1, LCMT2, SAMD8, NRM,
CBR4, UNC5D, DDX6, TERB1, GLMN, GRIK3, BATF3, C1QB, FSHR, ZNF14, VPS13B, ACTRT3, EBF1, LCA5, TJP1, PIP5K1A, GLIPR1L2, FBXL3, CDH15, UBTF, C11orf65, NTSR2, SLC39A8, ESM1, ZNF76,
KCNG3, IL1RAPL2, TTYH3, SLC11A1, MYOCD, IL17F, MATCAP1, IER3IP1, SUCLG2, DSCAML1, FAP, MUC15, CD300LB, CFAP44, KDM6A, TMPRSS11E, OSGEP, ADAMTSL1, KCTD14, JADE3, ZBTB17, RFLNB, KAT2A, NLGN3, SLC2A12,
ATXN7L1, SHMT2, GPR3, SLC71A2, PRSS57, CCIN, ACVR2B, SPTBN1, NSL1, SLC47A1, FLVCR1, MBD4, ZPLD1, HMGN1, KCNK10, RDH10, PCP4, AP3D1, SP4, STXBP5L, LPAR5, SYT16, SSB, CEP57L1, AS3MT,
HNRNPLL, OR2V2, PRG2, SFXN1, BRPF3, NOP58, DOCK7, UCMA, FKBP5, CEBPA, TAAR9, WDR54, TSNAX, KRTCAP3, CDK12, GLCE, FOXJ2, XBP1, RUMY1, PDK1, LRRC38, OSBPL8, HILPDA, SPAG16, NKTR,
CCND2, PTH1R, VRK1, SETDB1, CAPN6, USP34, OR9Q1, FGF13, PUM2, ASB11, SERTAD4, TIPARP, LYG2, TDP1, PAX3, ANKRA2, RBM15, NEMP2, CATSPERD, CMIP, RCN1, GPR50, GATC
